# succinyl-CoA hydrolase activity

Organism: Homo sapiens
Source: Gene Ontology annotations
Aspect: molecular function
Evidence codes: EXP inferred from experiment; IDA direct assay; IEA electronic annotation; ISS sequence or structural similarity

Catalysis of the reaction: H2O + succinyl-CoA = CoA + H+ + succinate.

Genes annotated directly (2):
- ACOT4 (acyl-CoA thioesterase 4): enables, IDA PMID:16141203; EXP PMID:16940157; IEA
- ACOT8 (acyl-CoA thioesterase 8): enables, IEA; ISS

Identifier: GO:0004778
Parent terms: is a acyl-CoA hydrolase activity
